Organism: Mus musculus
Source: Gene Ontology annotations
Aspect: molecular function
Evidence codes: IEA electronic annotation; IMP mutant phenotype; ISO sequence orthology

Genes annotated directly (1):
- Mc5r: enables, IMP PMID:9413988

Genes annotated directly: enables, IEA; ISO (4):
Mc1r, Mc2r, Mc3r, Mc4r

GO term: corticotropin receptor activity
Combining with corticotropin to initiate a change in cell activity.
Identifier: GO:0004978
Synonyms: ACTH receptor activity; adrenocorticotropic hormone receptor activity; adrenocorticotropin receptor activity
Parent terms: is a melanocortin receptor activity; is a neuropeptide receptor activity
